# chemical compound accumulation: decreased (phytoceramide)

Organism: Saccharomyces cerevisiae S288C
Source: Saccharomyces Genome Database phenotype annotations

Genes whose perturbation gives this phenotype (2):
- ISC1 (inositol phosphosphingolipid phospholipase): null, classical genetics PMID:16201964
- SIT4 (type 2A-related serine/threonine-protein phosphatase SIT4): null, classical genetics, very long chain phytoceramides (C24 to C26) PMID:28988886

Parent terms: is a chemical compound accumulation: decreased
